Ku70:Ku80 complex
Canis lupus familiaris, Gene Ontology annotations

Heterodimeric protein complex composed of a 70 kDa and a 80 kDa subunit, binds DNA through a channel formed by the heterodimer. Functions in DNA double stranded break repair, chromosome maintenance, transcription regulation, V(D)J recombination, and activation of DNA-PK.

Identifier: GO:0043564
Synonyms: Ku70:Ku80 heterodimer
Parent terms: is a nuclear protein-containing complex
Aspect: cellular component
Evidence codes: IBA biological aspect of ancestor; IEA electronic annotation

Genes annotated directly (3):
- PAXX (PAXX non-homologous end joining factor): colocalizes with, IEA
- XRCC6 (X-ray repair cross complementing 6): part of, IEA; IBA
- XRCC5 (X-ray repair cross complementing 5): part of, IEA; IBA
